Compound: PD181664
Species: Homo sapiens
Database: Probes & Drugs

Targets (5):
- CA1 (carbonic anhydrase 1): biochemical pActivity 7.15
- CA2 (carbonic anhydrase 2): biochemical pActivity 7.13
- CA5A (carbonic anhydrase 5A): biochemical pActivity 8.14
- CA5B (carbonic anhydrase 5B): biochemical pActivity 8.05
- CA7 (carbonic anhydrase 7): biochemical pActivity 8.1
